# ATP-dependent protein folding chaperone

Organism: Saccharomyces cerevisiae S288C
Source: Gene Ontology annotations
Aspect: molecular function
Evidence codes: IEA electronic annotation; IMP mutant phenotype; IPI physical interaction

Binding to a protein or a protein-containing complex to assist the protein folding process, driven by ATP hydrolysis.

Genes annotated directly (3):
- SSA4 (Hsp70 family chaperone SSA4): enables, IPI with YDJ1 PMID:32299842
- CCT4 (chaperonin-containing T-complex subunit CCT4): enables, IMP PMID:18272176; IEA
- MDJ1 (Mdj1p): enables, IPI with SSC1 (occurs in mitochondrial matrix) PMID:8943361

Genes annotated directly: enables, IEA (11):
- HSP60 (chaperone ATPase HSP60)
- TCM62 (Tcm62p)
- CCT3 (chaperonin-containing T-complex subunit CCT3)
- CCT2 (chaperonin-containing T-complex subunit CCT2)
- TCP1 (chaperonin-containing T-complex alpha subunit TCP1)
- HSP82 (Hsp90 family chaperone HSP82)
- CCT6 (chaperonin-containing T-complex subunit CCT6)
- HSC82 (Hsp90 family chaperone HSC82)
- CCT8 (chaperonin-containing T-complex subunit CCT8)
- CCT7 (chaperonin-containing T-complex subunit CCT7)
- CCT5 (chaperonin-containing T-complex subunit CCT5)

Identifier: GO:0140662
Parent terms: is a protein folding chaperone; is a ATP-dependent activity
